Cramp-fasciculation syndrome
Homo sapiens, GenCC gene-disease validity submissions

Identifier: MONDO:0035586

Genes (1):
- TRPA1 (transient receptor potential cation channel subfamily A member 1): supportive (autosomal dominant, Orphanet) PMID:28436534
